Organism: Homo sapiens
Source: Enrichr library GWAS Catalog 2025
Set type: genes mapped to variants associated with a trait
Resource: https://www.ebi.ac.uk/gwas

Genes (52):
ADGRG6, ADIPOQ, ANXA7, ATF7IP2, BCAS1, BMP2, CCDC85A, CES5A, CHRM2, CMTM7, CYP46A1, DNAH14, DUSP10, FAM180A, FARP2, FARS2, FBXO8, FOXN3, GLRX3, GRAP, GRAPL, GRIN2A, GSTCD, KAZN, LLGL2,
LRRC38, MCTP2, MYO18B, NFKB1, NKD1, NPIPB9, NPNT, PAPOLA, PCDH18, PDXDC1, PHF21B, PRAMEF20, PRDM2, RGMA, RPS17, SEZ6L, SHISA6, SHISA9, SLC39A8, SMOC2, SNX7, THBS2, TTC8, USP10, VOPP1,
VRK1, ZPLD1

Gene set: COPPER LEVELS
